Organism: Drosophila melanogaster
Source: Gene Ontology annotations
Aspect: molecular function
Evidence codes: IDA direct assay; IEA electronic annotation

Genes annotated directly (1):
- Dip-C: enables, IDA PMID:6810870; IEA

GO term: proline dipeptidase activity
Catalysis of the reaction: H2O + a dipeptide with proline at the C-terminal = L-proline + a standard alpha amino acid.
Identifier: GO:0102009
Parent terms: is a dipeptidase activity
